Phenotype: utilization of carbon source: decreased (galactose)
Species: Saccharomyces cerevisiae S288C
Database: Saccharomyces Genome Database phenotype annotations
Parent terms: is a utilization of carbon source: decreased

Genes whose perturbation gives this phenotype (25):
- RTG3 (Rtg3p): null, classical genetics PMID:18355271
- PGK1 (phosphoglycerate kinase): null, classical genetics PMID:400791
- SIT4 (type 2A-related serine/threonine-protein phosphatase SIT4): null, classical genetics, fermentative growth defect on media containing galactose PMID:29997346
- GAL80 (transcription regulator GAL80): dominant negative, classical genetics PMID:4551746
- PPA2 (inorganic diphosphatase PPA2): null, classical genetics PMID:27523597
- REG1 (protein phosphatase regulator REG1): null, classical genetics PMID:8649403
- SNF1 (AMP-activated serine/threonine-protein kinase catalytic subunit SNF1): null, classical genetics PMID:15514051
- BDF1 (chromatin-binding protein BDF1): null, classical genetics, very slow growth PMID:7816623
- GAL4 (galactose-responsive transcription factor GAL4): conditional, classical genetics, elevated temperature (35°C) PMID:207666
- PLC1 (phosphatidylinositol phospholipase C): null, classical genetics, permissive temperature (23°C) PMID:8395015
- RTG1 (Rtg1p): null, classical genetics PMID:18355271
- SGF29 (Sgf29p): null, classical genetics PMID:21734642
- KCS1 (inositol polyphosphate kinase KCS1): null, classical genetics PMID:18355271
- ACO1 (aconitate hydratase ACO1): null, classical genetics, slight growth defect at 30 deg C, while growth at 35 deg C is severely affected PMID:33028849
- GAL1 (galactokinase): unspecified, classical genetics PMID:13221541
- ARP7 (Arp7p): null, classical genetics PMID:9726966
- BUR6 (negative cofactor 2 transcription regulator complex subunit BUR6): unspecified, classical genetics, weak phenotype PMID:8293972
- GSF2 (Gsf2p): null, classical genetics PMID:10377429
- GSP1 (Ran GTPase GSP1): conditional, classical genetics, permissive temperature (27°C), very slow growth PMID:31372715
- PGM2 (phosphoglucomutase PGM2): null, classical genetics PMID:10681519; unspecified, classical genetics, aerobic conditions, respiratory sufficient PMID:13887540
- SSL2 (TFIIH/NER complex ATPase/helicase subunit SSL2): reduction of function, classical genetics, growth defect on galactose is characteristic of mutations affecting RNA polymerase II initiation or  PMID:22081613
- MOT1 (DNA-binding ATPase): conditional, classical genetics, permissive temperature (30°C), weak phenotype PMID:8293972
- GAL2 (galactose permease GAL2): unspecified, classical genetics, unable to grow on 0.5% galactose, but able to grow on 5% galactose PMID:7021320; unspecified, classical genetics, unable to utilize galactose when respiration is prevented by Antimycin A treatment or by loss of the PMID:1745225; unspecified, classical genetics, unable to utilize galactose when respiration is prevented due to loss of the mitochondrial genome PMID:1577709
- RAS2 (Ras family GTPase RAS2): activation, classical genetics, severe growth defect PMID:16292676
- GCN4 (amino acid starvation-responsive transcription factor GCN4): null, classical genetics PMID:18355271
